# triglyceride metabolic process

Organism: Caenorhabditis elegans
Source: Gene Ontology annotations
Aspect: biological process
Evidence codes: IBA biological aspect of ancestor; IGI genetic interaction; IMP mutant phenotype

The chemical reactions and pathways involving triglyceride, any triester of glycerol. The three fatty acid residues may all be the same or differ in any permutation. Triglycerides are important components of plant oils, animal fats and animal plasma lipoproteins.

Genes annotated directly (4):
- C55B6.1 (Carbohydrate kinase FGGY C-terminal domain-containing protein;Glycerol kinase): involved in, IBA
- R11F4.1 (putative glycerol kinase): involved in, IBA
- nhr-62 (NR LBD domain-containing protein;Nuclear hormone receptor family member nhr-62): involved in, IGI with eat-2 (part of response to starvation) PMID:23935515
- pqbp-1.1 (WW domain-containing protein): involved in, IMP PMID:19119319

Further genes annotated to more specific terms (12):
acl-6, atgl-1, B0524.2, D1054.1, dgat-2, dgtr-1, hosl-1, K07B1.4, lipl-4, lipl-5, lpin-1, Y53G8B.2

Identifier: GO:0006641
Synonyms: triacylglycerol metabolic process; triacylglycerol metabolism; triglyceride metabolism
Parent terms: is a acylglycerol metabolic process
Child terms with annotated genes: triglyceride biosynthetic process (6); triglyceride catabolic process (6)
